PMC5364060-NIHMS808256-supplement-supp table1.xlsx-ST1b-G2M Pathways Up - Genes-G2M Checkpoint
Homo sapiens, Enrichr library Rummagene signatures

Study: PMC5364060
Set type: gene sets mined from supplementary tables of open-access papers
Resource: https://rummagene.com/

Labelled up (99):
AMD1 ATF5 AURKA AURKB BIRC5 BUB1 BUB3 CCNA2 CCNB2 CCND1 CDC20 CDC25B CDC27 CDC7 CDKN1B CDKN2C CDKN3 CENPA CENPF CHEK1 CKS1B CKS2 CTCF EFNA5 EXO1
EZH2 FANCC FBXO5 GSPT1 H2AX H2BC13 HIF1A HMGB3 HMGN2 HMMR HSPA8 KATNA1 KIF11 KIF22 KIF23 KIF2C KIF4A KIF4B KIF5B KMT5A KNL1 KPNA2 LMNB1 MAD2L1 MAPK14
MARCKS MCM6 MKI67 NASP NEK2 NOLC1 NSD2 NUMA1 NUP98 NUSAP1 ODF2 PAFAH1B1 PBK PLK1 POLQ PRC1 PTTG1 PTTG2 PTTG3P RACGAP1 RAD21 RAD23B RASAL2 RBL1 SFPQ
SLC38A1 SMARCC1 SMC1A SMC4 SS18 STAG1 STIL STMN1 SUV39H1 SYNCRIP TACC3 TFDP1 TFDP3 TLE3 TMPO TOP1 TOP2A TPX2 TROAP TTK UBE2C UBE2S UPF1 YTHDC1
